PAZOPANIB
Homo sapiens, Probes & Drugs

Targets (152):
- MAP3K9: biochemical pActivity 6.54
- FGFR1: inhibitor; biochemical pActivity 7.13
- CYP2D6: biochemical pActivity 5.1
- RIPK2: biochemical pActivity 6.24
- SYK: biochemical pActivity 5.33
- CDK16: biochemical pActivity 5.92
- TIE1: biochemical pActivity 6.16
- MAP2K6: biochemical pActivity 5.39
- EGFR: biochemical pActivity 5.23
- MAP2K5: biochemical pActivity 6.32
- CDK11B: biochemical pActivity 5.68
- CA9: biochemical pActivity 8.04
- CYP2A7: biochemical pActivity 5.1
- CYP2J2: biochemical pActivity 5.1
- FLT3: biochemical pActivity 5.88
- ADCK1: biochemical pActivity 4.79
- CYP2A6: biochemical pActivity 5.1
- MAP4K2: biochemical pActivity 5.57
- CA12: biochemical pActivity 9.05
- CYP2C18: biochemical pActivity 5.1
- DDR1: biochemical pActivity 7.24
- LCK: biochemical pActivity 5.92
- RET: biochemical pActivity 6.52
- MAPK9 (mitogen-activated protein kinase 9): biochemical pActivity 5.7
- JAK2: biochemical pActivity 5.77
- MERTK (MER proto-oncogene, tyrosine kinase): biochemical pActivity 5.48
- CYP3A4: biochemical pActivity 5.1
- FLT1: inhibitor; biochemical pActivity 8.0
- PI4KB: biochemical pActivity 6.02
- SH2B3: inhibitor
- MET: biochemical pActivity 5.69
- MAP3K19: biochemical pActivity 6.03
- CAMK1: biochemical pActivity 5.68
- TXK: biochemical pActivity 5.58
- CYP2C8: biochemical pActivity 5.1
- TYK2: biochemical pActivity 5.47
- ALK: biochemical pActivity 5.66
- MYLK2: biochemical pActivity 5.7
- CYP2U1: biochemical pActivity 5.1
- TNK1: biochemical pActivity 6.01
- PLK4: biochemical pActivity 6.54
- MAP3K1: biochemical pActivity 5.54
- TAOK2 (TAO kinase 2): biochemical pActivity 5.75
- FER: biochemical pActivity 5.57
- AURKB: biochemical pActivity 5.9
- FES (FES proto-oncogene, tyrosine kinase): biochemical pActivity 5.85
- CYP3A5: biochemical pActivity 5.1
- FRK: biochemical pActivity 6.12
- BRAF: biochemical pActivity 6.26
- STK10: biochemical pActivity 7.08
- CYP3A7 (cytochrome P450 family 3 subfamily A member 7): biochemical pActivity 5.1
- ABL2: biochemical pActivity 5.52
- STK36: biochemical pActivity 6.33
- FGFR3: inhibitor; biochemical pActivity 6.17
- TTK (TTK protein kinase): biochemical pActivity 6.82
- KIT: inhibitor; biochemical pActivity 6.85
- DDR2: biochemical pActivity 7.01
- TNK2: biochemical pActivity 5.5
- SLK: biochemical pActivity 6.62
- LTK: biochemical pActivity 5.48
- BMP2K (BMP2 inducible kinase): biochemical pActivity 5.06
- AURKA: biochemical pActivity 5.58
- CYP2E1: biochemical pActivity 5.1
- FGFR2: biochemical pActivity 6.68
- CA1: biochemical pActivity 7.92
- FGR: biochemical pActivity 5.8
- ABCB11: cellular pActivity 4.99
- PTK6: biochemical pActivity 5.64
- NLK: biochemical pActivity 5.36
- HCK: biochemical pActivity 5.24
- PIP4K2C: biochemical pActivity 6.55
- ROS1 (ROS proto-oncogene 1, receptor tyrosine kinase): biochemical pActivity 6.04
- CYP4F2: biochemical pActivity 5.1
- CYP4A11: biochemical pActivity 5.1
- CYP4A22: biochemical pActivity 5.1
- CDPK1: biochemical pActivity 6.43
- TAOK3: biochemical pActivity 7.35
- FGF1: inhibitor
- EIF2AK2: biochemical pActivity 5.72
- CYP4F8: biochemical pActivity 5.1
- CYP1B1: biochemical pActivity 5.1
- MAP3K11: biochemical pActivity 6.13
- CYP3A43: biochemical pActivity 5.1
- SRC: biochemical pActivity 5.55
- MARK3: biochemical pActivity 5.4
- SRMS: biochemical pActivity 5.6
- CSF1R: inhibitor; biochemical pActivity 6.84; drug target
- PDGFRA: inhibitor; biochemical pActivity 7.73
- CYP4F3 (cytochrome P450 family 4 subfamily F member 3): biochemical pActivity 5.1
- TAOK1: biochemical pActivity 6.36
- KDR: inhibitor; biochemical pActivity 7.68; cellular pActivity 8.1
- CYP1A1: biochemical pActivity 5.1
- FGFR4: biochemical pActivity 5.55
- CA2: biochemical pActivity 7.49
- LIMK1: biochemical pActivity 6.02
- IGF1R: biochemical pActivity 5.7
- MAP4K4: biochemical pActivity 6.08
- TNIK: biochemical pActivity 6.51
- STK16: biochemical pActivity 6.44
- ITK: inhibitor
- CDK7: biochemical pActivity 5.4
- MAP2K4: biochemical pActivity 6.23
- PTK2: biochemical pActivity 5.3
- SIK1: biochemical pActivity 5.66
- ACVR2B: biochemical pActivity 5.62
- FLT4: inhibitor; biochemical pActivity 7.33
- IRAK3: biochemical pActivity 6.1
- TEK: biochemical pActivity 5.48
- CYP2W1: biochemical pActivity 5.1
- CYP2R1: biochemical pActivity 5.1
- NEK5: biochemical pActivity 5.14
- RIPK1: biochemical pActivity 6.58; cellular pActivity 6.06
- CYP2C9: biochemical pActivity 5.1
- RIPK3: biochemical pActivity 5.73
- LIMK2: biochemical pActivity 6.41
- CYP1A2: biochemical pActivity 5.1
- MAP3K10: biochemical pActivity 5.68
- MAP4K1: biochemical pActivity 6.12
- RAF1: biochemical pActivity 6.05
- BMPR1B: biochemical pActivity 6.0
- FYN: biochemical pActivity 5.57
- NEK2: biochemical pActivity 6.01
- CYP2S1: biochemical pActivity 5.1
- JAK3: biochemical pActivity 5.16
- CYP4B1: biochemical pActivity 5.1
- PIP5K1C: biochemical pActivity 5.72
- BLK: biochemical pActivity 5.58
- TGFBR2 (transforming growth factor beta receptor 2): biochemical pActivity 5.52
- MAP4K5: biochemical pActivity 5.52
- YES1: biochemical pActivity 5.3
- ABCC4 (ATP binding cassette subfamily C member 4 (PEL blood group)): cellular pActivity 5.09
- SIK2: biochemical pActivity 5.14
- MAPK8 (mitogen-activated protein kinase 8): biochemical pActivity 6.0
- ACHE: biochemical pActivity 6.03
- MAP3K2: biochemical pActivity 6.54
- MAPK10: biochemical pActivity 5.72
- IRAK1: biochemical pActivity 5.23
- GAK: biochemical pActivity 6.7
- MAP4K3: biochemical pActivity 5.8
- CYP2F1: biochemical pActivity 5.1
- CDK11A: biochemical pActivity 5.89
- CAMK1G: biochemical pActivity 5.43
- CYP2C19: biochemical pActivity 5.1
- LYN: biochemical pActivity 6.0
- ABL1: biochemical pActivity 6.16
- CYP2B6 (cytochrome P450 family 2 subfamily B member 6): biochemical pActivity 5.1
- AAK1: biochemical pActivity 5.54
- CYP2A13: biochemical pActivity 5.1
- EPHB6: biochemical pActivity 7.09
- AURKC: biochemical pActivity 6.12
- PDGFRB: inhibitor; biochemical pActivity 7.08
- RIOK2: biochemical pActivity 6.21
